# Human rhinovirus B70 1A (VP4)

Organism: Homo sapiens
Source: Enrichr library Virus-Host PPI P-HIPSTer 2020
Set type: human proteins that interact, or are predicted to interact, with a virus or viral protein
Resource: http://phipster.org/

Genes (12):
ATM, YWHAB, CD8A, YWHAH, YWHAG, YWHAQ, YWHAE, YWHAZ, NMT1, CMAS, EGFR, SFN
